Organism: Saccharomyces cerevisiae S288C
Source: Alliance of Genome Resources disease annotations
Evidence codes: IEA electronic annotation

Associated genes (1):
- GCV1: implicated via orthology, IEA based on AMT (Hsa)

Disease: glycine encephalopathy 2
A glycine encephalopathy that has material basis in homozygous or compound heterozygous mutation in the AMT gene, which encodes a member of the glycine cleavage system (protein T), on chromosome 3p21.
Identifier: DOID:0061001
Synonyms: GCE2
Parent terms: is a glycine encephalopathy
